# retinitis pigmentosa 27

Organism: Caenorhabditis elegans
Source: Alliance of Genome Resources disease annotations
Evidence codes: IEA electronic annotation

A retinitis pigmentosa that has material basis in mutation in the NRL gene on chromosome 14q11.

Associated genes (1):
- maf-1 (Neural retina-specific leucine zipper protein): implicated via orthology, IEA based on NRL (Hsa)

Identifier: DOID:0110397
Synonyms: RP27
Parent terms: is a autosomal dominant disease; is a retinitis pigmentosa
